# cysteine-dependent adenosine diphosphate thiazole synthase activity

Organism: Aspergillus nidulans FGSC A4
Source: Gene Ontology annotations
Aspect: molecular function
Evidence codes: IEA electronic annotation

Catalysis of the reaction: [ADP-thiazole synthase]-L-cysteine + glycine + NAD(+) = [ADP-thiazole synthase]-dehydroalanine + ADP-5-ethyl-4-methylthiazole-2-carboxylate + 2 H(+) + 3 H2O + nicotinamide.

Genes annotated directly (1):
- thiA (thiamine thiazole synthase thiF): enables, IEA

Identifier: GO:0160205
Synonyms: suicide thiamine thiazole synthase activity
Parent terms: is a pentosyltransferase activity
